chb
Homo sapiens, Harmonizome dataset GeneRIF Biological Term Annotations

Han Chinese are an ethnic group native to East Asia. Han Chinese constitute about 92% of the population of the People's Republic of China (mainland China) (Experimental Factor Ontology, EFO_0003161)

Set type: biological term
Association: gene-biological term associations from literature-supported statements describing functions of genes
Measurement: association by literature curation

Genes (29):
CALR, CCL2, CD274, CISH, GOLM1, GPBAR1, GPT, HAVCR2, HLA-C, HLA-DPA1, HLA-DPB1, HLA-DRB1, IFNL3, IL17A, IL18, IL22, IL33, IL37, KIR2DL1, KIR2DL3, MIF, PDCD1, PDCD1LG2, SPP1, SSB,
STAT4, TLR3, TLR9, TNF
